# HP_HIP_DYSPLASIA

Organism: Homo sapiens
Source: MSigDB 2026.2.Hs, Human Phenotype Ontology

Hip dysplasia. The presence of developmental dysplasia of the hip. [https://orcid.org/0000-0002-0736-9199]

Members (258):
PUF60 SH3PXD2B KDM3B ATP7A FBLN1 LRP1 GNS PYCR1 ZNF469 PIEZO2 CEP295 ATP1A3 SIX1 THRA DNA2 MAP3K7 SHPK NSDHL SLC26A2 UMPS CCDC47 FLNA PLOD1 RNU5B-1 GPC4
PGAP2 GPC3 SHROOM4 NRCAM SNRPN GEMIN4 PCNT KCNK4 ZIC3 UBE4B TRPS1 PRDM16 CPAP SMC3 ADAMTSL2 USP7 MMP13 B3GALT6 PTRH2 SH3TC2 TELO2 IRX5 PIK3CA SIL1 PIGV
MARK2 NDN PRDM5 MECOM ATN1 MRPS25 RBBP8 LGI3 COL9A2 LUZP1 ATAD3A SIM1 COL6A1 SLC2A10 CUL7 SMC1A SKOR2 AHDC1 CASZ1 DNAJC21 COL1A2 VIPAS39 PDPN ALDH18A1 EP300
TRPM3 IARS2 EXTL3 PRIM1 NSD2 NFIX COL10A1 DHODH WDR19 CTBP1 COL12A1 DST HACD1 DVL3 BICD2 KMT2D INPP4A COL6A3 HERC2 MAGEL2 EXT1 HEATR3 FZD2 CRELD1 PHIP
POLR3A OCA2 SCN4A CREBBP ITGA7 WNT5A TAF1 MMP23B FEM1B HIVEP2 TRAPPC11 PPP2R1A TRAIP COL1A1 TBCD RAP1B GNPNAT1 WDR26 RERE VPS33B ACTA1 ALDH3A2 SRCAP TRPV4 RECQL4
PPP2R5D TFE3 PIGY LTBP3 FBN1 ACVR1 FGFRL1 DVL1 PIGO NPAP1 TSHZ3 PWAR1 ATRIP ARSK ARID2 LETM1 MYL2 RBMX PIGW TRIM33 GNPTAB DPYSL5 OBSL1 DDB1 NIN
CEP152 PPP2R3C FHL1 RNF13 THOC2 ZFX CLCN3 HDAC4 COL2A1 HNRNPK TTN KDM6B NAA10 KANSL1 NIPBL HOXA11 GLB1 FARS2 GTPBP2 UBA2 ATR TBX15 LMNA SLC13A1 SNRPB
BRD4 IPO8 USP9X ANKRD11 LEF1 PWRN1 ATP6V0A2 GABRD MYH7 SNORD116-1 CPLX1 BAP1 SPEN TET3 KAT6B SKI SMARCA2 RBSN RYR1 RAB11B MAU2 PLK4 COL5A2 SLC35A3 GDF5
NGLY1 PRKCZ TBX4 AXIN1 WNT7A MKRN3 MKKS ABCC9 KDM6A SNORD115-1 GLE1 CCT3 UBE3B SETBP1 CCDC8 COMP PIGL LONP1 EYA1 BPNT2 COG6 HNRNPR GLI3 CLTCL1 PORCN
ATP6V1A KCNAB2 MED12 MAP3K20 SELENON HSPG2 YWHAE NUP85 NSMCE2 EBF3 UNC45A RAD21 KIF22 CENPE TPM2 HDAC8 FIG4 PAFAH1B1 CTCF PGAP3 UFSP2 ZBTB20 MBD5 CEP63 ECEL1
GMNN CHRM3 ATP6V1E1 ARSB TPM3 MATN3 COL3A1 CNOT3

Exact source: HP:0001385
